flavin-dependent sulfhydryl oxidase activity
Rattus norvegicus, Gene Ontology annotations

Catalysis of the reaction: [protein]-dithiol + O2 = [protein]-disulfide + H2O2 using FAD as a cofactor, leading to formation of disulfide bridges in proteins.

Identifier: GO:0016971
Synonyms: flavin-linked sulfhydryl oxidase activity
Parent terms: is a protein-disulfide reductase activity; is a thiol oxidase activity
Aspect: molecular function
Evidence codes: IBA biological aspect of ancestor; IDA direct assay; IEA electronic annotation; ISO sequence orthology; ISS sequence or structural similarity

Genes annotated directly (5):
- Ero1a (endoplasmic reticulum oxidoreductase 1 alpha): enables, ISS; IEA; ISO
- Ero1b (endoplasmic reticulum oxidoreductase 1 beta): enables, ISO
- Gfer (growth factor, augmenter of liver regeneration): enables, IDA PMID:11346147; IEA; ISS; IBA; 1 more
- Qsox1 (quiescin sulfhydryl oxidase 1): enables, IEA; ISS; IBA; ISO
- Qsox2 (quiescin sulfhydryl oxidase 2): enables, IEA; IBA
